Organism: Canis lupus familiaris
Source: miRDB v6.0
Method: targets predicted by MirTarget, scored from 50 to 100; a score above 80 is most likely real

Predicted targets, score 80 to 90 (64):
ALAD ALDH6A1 ARHGAP19 ARPP21 BEAN1 BIN2 CEP85 CHCHD8 CHL1 EMILIN3 ENTPD5 FNDC3A GLI2 GPI GPR19 GRIPAP1 GRPEL2 HDAC3 HNF4A HOXB9 INAVA INO80D KCNN4 KIAA0930 KIFBP
KRT31 LARP1 LASP1 LOC100683958 LOC484365 NCAN NLK ODR4 PPP3CB PSMA3 PTBP1 RAB7B RALGPS2 RARS2 RNF185 SEPTIN5 SH3PXD2A SLC19A2 SLC38A2 SLC8A2 SPATA17 SPIRE1 SPON1 TBC1D16 TLN1
TMEM236 TOR4A TRAF6 TRIM66 TSR1 TUBGCP3 UNC5D VPS39 WBP2 ZC3HC1 ZNF322 ZNF391 ZNF609 ZNF787

Predicted targets, score 90 to 100 (31):
ARHGAP36, CMTR1, CTNS, DAG1, ELP3, ERBB4, FAM168A, GGT7, GLOD5, HDHD2, ILDR2, KCNIP2, LAMC2, LOC610048, LRRTM1, MAPK4, MCCC2, METAP1, MTCL2, PALM, PDE5A, PPP1R3F, PTPN9, SLC35F6, SLC5A3,
SSB, STK35, UBXN10, VLDLR, ZNF398, ZNF445

Transcript models since retired from RefSeq, score 80 or more (155):
XM_014112145, XM_547425, XM_005636944, XM_014122784, XM_005622836, XM_014115218, XM_014113881, XM_014115219, XM_005616096, XM_005622391, XM_003434969, XM_536209, XM_014113882, XM_014115519, XM_014106606, XM_005623648, XM_014117111, XM_014113236, XM_014115114, XM_014116851, XM_014116116, XM_005618315, XM_014111355, XM_014110919, XM_014118806,
XM_014116055, XM_014106957, XM_853240, XM_005638863, XM_005629419, XM_005620446, XM_005622392, XM_014113143, XM_014122621, XM_014121146, XM_005623145, XM_014121674, XM_014111020, XM_005635089, XM_003434970, XM_014119947, XM_014121142, XM_014116058, XM_014109770, XM_014115223, XM_014121143, XM_005617873, XM_863319, XM_014116056, XM_014116054,
XM_005622390, XM_014111274, XM_005640396, XM_014116248, XM_005624470, XM_014113883, XM_005635181, XM_014119974, XM_014121673, XM_014116057, XM_538380, XM_014121145, XM_005616731, XM_014113240, XM_005623650, XM_005622269, XM_014122434, XM_005623651, XM_014115217, XM_014118717, XM_014107312, XM_014118594, XM_005640572, XM_014114957, XM_005616093,
XM_005622452, XM_014106860, XM_005615907, XM_014110434, XM_014121675, XM_014120702, XM_014121144, XM_014113146, XM_014120634, XM_005633528, XM_005634884, XM_005633525, XM_014114949, XM_005624028, XM_005622393, XM_014113144, XM_005618314, XM_005622396, XM_014114707, XM_005622394, XM_014108913, XM_005624469, XM_014121672, XM_014116429, XM_014117846,
XM_014121412, XM_014118595, XM_014112398, XM_014111784, XM_014115115, XM_005640436, XM_014115222, XM_005633691, XM_014115221, XM_014117847, XM_540469, XM_003432618, XM_014122781, XM_005632319, XM_544483, XM_014111561, XM_843591, XM_014110378, XM_014117213, XM_014122291, XM_003639264, XM_541401, XM_005616732, XM_014109769, XM_014115612,
XM_014113232, XM_014116053, XM_005623729, XM_005638737, XM_005624471, XM_005627288, XM_005633529, XM_005633349, XM_005633526, XM_005632318, XM_014116244, XM_014115117, XM_005627044, XM_005630852, XM_005625695, XM_014113880, XM_014108912, XM_005620180, XM_014115116, XM_014117366, XM_014120703, XM_014121511, XM_014116243, XM_014116051, XM_003432274,
XM_014116247, XM_546353, XM_003433287, XM_014115220, XM_014116117

microRNA: cfa-miR-330
